Organism: Candida albicans SC5314
Source: Candida Genome Database phenotype annotations

Genes whose perturbation gives this phenotype (1):
- GBU1: null, homozygous diploid, classical genetics PMID:32788384

Phenotype: utilization of nitrogen source: decreased (4-guanidinobutanoic acid)
Parent terms: is a utilization of nitrogen source: decreased
